Organism: Homo sapiens
Source: Gene Ontology annotations
Aspect: molecular function
Evidence codes: IBA biological aspect of ancestor; IDA direct assay; IEA electronic annotation; ISS sequence or structural similarity

Genes annotated directly (2):
- BCAT2 (branched chain amino acid transaminase 2): enables, IDA PMID:8702755; IBA; IEA
- BCAT1 (branched chain amino acid transaminase 1): enables, ISS; IBA; IEA

GO term: L-valine:2-oxoglutarate transaminase activity
Catalysis of the reaction: L-valine + 2-oxoglutarate = 3-methyl-2-oxobutanoate + L-glutamate.
Identifier: GO:0052655
Synonyms: L-valine aminotransferase activity; L-valine-2-oxoglutarate transaminase activity
Parent terms: is a branched-chain-amino-acid:2-oxoglutarate transaminase activity
